# kit signaling pathway

Organism: Homo sapiens
Source: Harmonizome dataset GO Biological Process Annotations 2015
Set type: biological process

A series of molecular signals that starts with the binding of stem cell factor to the tyrosine kinase receptor KIT on the surface of a cell, and ends with regulation of a downstream cellular process, e.g. transcription. Stem cell factor (KIT ligand) binding to the receptor Kit mediates receptor dimerization, activation of its intrinsic tyrosine kinase activity and autophosphorylation. The activated receptor then phosphorylates various substrates, thereby activating distinct signaling cascades within the cell that trigger a change in state or activity of the cell. (Gene Ontology, GO_0038109)

Genes (2):
- FER (FER tyrosine kinase)
- KIT (KIT proto-oncogene, receptor tyrosine kinase)

Link: http://amigo.geneontology.org/amigo/term/GO:0038109
